Pathway: p53 pathway by glucose deprivation
Species: Mus musculus
Database: PANTHER Pathway, Enrichment Map gene sets
Identifier: P04397
Note: members projected from human orthologs

Genes (18):
- Akt1 (Akt serine/threonine kinase 1)
- Akt2 (Akt serine/threonine kinase 2)
- Akt3 (Akt serine/threonine kinase 3)
- Eif4ebp1 (eukaryotic translation initiation factor 4E binding protein 1)
- Igbp1 (immunoglobulin (CD79A) binding protein 1)
- Ppp2ca (protein phosphatase 2 (formerly 2A), catalytic subunit, alpha isoform)
- Ppp2cb (protein phosphatase 2 (formerly 2A), catalytic subunit, beta isoform)
- Prkaa1 (protein kinase, AMP-activated, alpha 1 catalytic subunit)
- Prkaa2 (protein kinase, AMP-activated, alpha 2 catalytic subunit)
- Prkab1 (protein kinase, AMP-activated, beta 1 non-catalytic subunit)
- Prkab2 (protein kinase, AMP-activated, beta 2 non-catalytic subunit)
- Prkag1 (protein kinase, AMP-activated, gamma 1 non-catalytic subunit)
- Rps6kb2 (ribosomal protein S6 kinase B2)
- Trp53 (transformation related protein 53)
- Trp63 (transformation related protein 63)
- Trp73 (transformation related protein 73)
- Tsc1 (TSC complex subunit 1)
- Tsc2 (TSC complex subunit 2)
